Organism: Homo sapiens
Source: Orphanet rare diseases and associated genes

Associated genes (3):
- COL13A1 (collagen type XIII alpha 1 chain): disease-causing germline mutation(s) (loss of function), PMID:26626625
- LAMB2 (laminin subunit beta 2): disease-causing germline mutation(s), PMID:19251977 PMID:25792100
- COLQ (collagen like tail subunit of asymmetric acetylcholinesterase): disease-causing germline mutation(s), PMID:20301347

Disease: Synaptic congenital myasthenic syndrome
Identifier: ORPHA:98915
Parent terms: is a Congenital myasthenic syndrome
